autosomal recessive limb-girdle muscular dystrophy type 2I
Xenopus laevis, Alliance of Genome Resources disease annotations

An autosomal recessive limb-girdle muscular dystrophy that has material basis in homozygous or compound heterozygous mutation in the gene encoding fukutin-related protein (FKRP) on chromosome 19q13.3.

Identifier: DOID:0110299
Synonyms: autosomal recessive limb-girdle muscular dystrophy 9; LGMD2I; LGMDR9; limb-girdle muscular dystrophy due to FKRP deficiency; limb-girdle muscular dystrophy-dystroglycanopathy, FRKP-related; limb-girdle muscular dystrophy-dystroglycanopathy, type C5
Parent terms: is a autosomal recessive limb-girdle muscular dystrophy
Evidence codes: IEA electronic annotation

Associated genes (1):
- fkrp.L (fukutin related protein L homeolog): implicated via orthology, IEA based on FKRP (Hsa)
